Disease: maple syrup urine disease type IB
Species: Rattus norvegicus
Database: Rat Genome Database disease ontology annotations
Description: A maple syrup urine disease that is characterized by mental and physical retardation, feeding problems, and a maple syrup odor to the urine and that has material basis in homozygous or compound heterozygous mutation in the BCKDHB gene, which encodes a subunit of the branched-chain alpha-keto acid dehydrogenase complex (BCKDC), on chromosome 6q14.
Identifier: DOID:0061206
Synonyms: BCKDHB-related condition; BCKDHB-RELATED DISORDERS; MAPLE SYRUP URINE DISEASE, CLASSIC, TYPE IB; maple syrup urine disease, type 1B; MSUD1B
Parent terms: is a autosomal recessive disease; is a maple syrup urine disease
Evidence codes: ISO sequence orthology; ISS sequence or structural similarity

Genes annotated directly (1):
- Bckdhb (branched chain keto acid dehydrogenase E1 subunit beta): ISO from OMIM; ISO from ClinVar PMID:0228974; ISS from MouseDO
